# 3-methylbutanoyl-CoA dehydrogenase activity

Organism: Sus scrofa
Source: Gene Ontology annotations
Aspect: molecular function
Evidence codes: IBA biological aspect of ancestor; IEA electronic annotation

Catalysis of the reaction: 3-methylbutanoyl-CoA + H+ + oxidized [electron-transfer flavoprotein] = 3-methyl-(2E)-butenoyl-CoA + reduced [electron-transfer flavoprotein].

Genes annotated directly (1):
- IVD (isovaleryl-CoA dehydrogenase): enables, IEA; IBA

Identifier: GO:0008470
Synonyms: isovaleryl-CoA dehydrogenase activity
Parent terms: is a short-chain fatty acyl-CoA dehydrogenase activity
